Organism: Homo sapiens
Source: Human Phenotype Ontology gene annotations

Genes with this phenotype in their diseases (1):
- SLC13A3 (solute carrier family 13 member 3): leukoencephalopathy, acute reversible, with increased urinary alpha-ketoglutarate (OMIM:618384, 1/2)

Phenotype: Elevated CSF alpha-ketoglutarate concentration
The concentration of alpha-ketoglutarate in the cerebrospinal fluid (CSF) is above the upper limit of normal.
Identifier: HP:6000468
Parent terms: is a Abnormal CSF carboxylic acid concentration
